Disease: Pyruvate dehydrogenase phosphatase deficiency
Species: Homo sapiens
Database: Orphanet rare diseases and associated genes
Description: Pyruvate dehydrogenase phosphatase deficiency is a very rare subtype of pyruvate dehydrogenase deficiency (PDHD) characterized by lactic acidemia in the neonatal period.
Identifier: ORPHA:79246
Parent terms: is a Pyruvate dehydrogenase deficiency

Associated genes (1):
- PDP1 (pyruvate dehydrogenase phosphatase catalytic subunit 1): disease-causing germline mutation(s) (loss of function), PMID:15855260
